Organism: Drosophila melanogaster
Source: FlyEnrichr library GO Molecular Function 2018
Set type: genes annotated to a Gene Ontology molecular function

Genes (42):
- Vha55 (Vacuolar H[+]-ATPase 55kD subunit)
- Vha36-2 (Vacuolar H[+] ATPase 36kD subunit 2)
- Vha100-2 (Vacuolar H[+] ATPase 100kD subunit 2)
- Vha100-1 (Vacuolar H[+] ATPase 100kD subunit 1)
- Vha14-1 (Vacuolar H[+] ATPase 14kD subunit 1)
- Vha36-1 (Vacuolar H[+] ATPase 36kD subunit 1)
- Vha68-3 (Vacuolar H[+] ATPase 68kD subunit 3)
- Vha44 (Vacuolar H[+] ATPase 44kD subunit)
- VhaPPA1-2 (Vacuolar H[+] ATPase PPA1 subunit 2)
- ATPsyngamma (ATP synthase, gamma subunit)
- ATPsynbetaL (ATP synthase, beta subunit-like)
- Vha100-4 (Vacuolar H[+] ATPase 100kD subunit 4)
- ATPsynGL (ATP synthase, subunit G-like)
- VhaAC39-1 (Vacuolar H[+] ATPase AC39 subunit 1)
- ATPsynepsilonL (ATP synthase, epsilon subunit-like)
- Vha100-3 (Vacuolar H[+] ATPase 100kD subunit 3)
- Vha16-3 (Vacuolar H[+] ATPase 16kD subunit 3)
- VhaSFD (Vacuolar H[+]-ATPase SFD subunit)
- Vha16-4 (Vacuolar H[+] ATPase 16kD subunit 4)
- Vha68-1 (Vacuolar H[+] ATPase 68kD subunit 1)
- VhaM9
- ATPsynbeta (ATP synthase, beta subunit)
- Vha36-3 (Vacuolar H[+] ATPase 36kD subunit 3)
- Vha16-5 (Vacuolar H[+] ATPase 16kD subunit 5)
- ATPsynD (ATP synthase, subunit D)
- VhaPPA1-1 (Vacuolar H[+] ATPase PPA1 subunit 1)
- ATPsynE (ATP synthase, subunit E)
- ATPsynB (ATP synthase, subunit B)
- Vha100-5 (Vacuolar H[+] ATPase 100kD subunit 5)
- ATPsynC (ATP synthase, subunit C)
- ATPsynG (ATP synthase, subunit G)
- Vha13 (Vacuolar H[+] ATPase 13kD subunit)
- sun (stunted)
- Vha16-2 (Vacuolar H[+] ATPase 16kD subunit 2)
- blw (bellwether)
- VhaAC45 (Vacuolar H[+] ATPase AC45 accessory subunit)
- Vha68-2 (Vacuolar H[+] ATPase 68 kDa subunit 2)
- VhaAC39-2 (Vacuolar H[+] ATPase AC39 subunit 2)
- ATPsynO (ATP synthase, oligomycin sensitivity conferring protein)
- ATPsyndelta (ATP synthase, delta subunit)
- Vha26 (Vacuolar H[+]-ATPase 26kD subunit)
- Vha16-1 (Vacuolar H[+] ATPase 16kD subunit 1)

Set: ATPase activity, coupled to transmembrane movement of ions, rotational mechanism (GO:0044769)
